GOMF_SERPIN_FAMILY_PROTEIN_BINDING
Mus musculus, MSigDB 2026.2.Mm, GO molecular function

serpin family protein binding

Exact source: GO:0097655

Members (6):
BC051665, Cts3, Cts8, Ctsj, Ctsl, Ctsm
